non Classical Monocyte, kidney
Homo sapiens, Human Reference Atlas ASCT+B tables

Located in: Interstitium
Organ: kidney
References: https://doi.org/10.1101/2021.07.28.454201; https://doi.org/10.3389/fimmu.2019.02035; https://doi.org/10.1126/science.aat5031; https://doi.org/10.1172/jci.insight.133267

Gene markers (4):
FCGR3A, HLA-DRA, ITGAL, LILRB2

Protein markers (1):
HLA-DRA
